# beta-adrenergic receptor kinase activity

Organism: Homo sapiens
Source: Gene Ontology annotations
Aspect: molecular function
Evidence codes: EXP inferred from experiment; IDA direct assay; IEA electronic annotation; IMP mutant phenotype; ISS sequence or structural similarity; TAS traceable author statement

Catalysis of the reaction: [beta-adrenergic receptor] + ATP = [beta-adrenergic receptor]-phosphate + ADP + H+.

Genes annotated directly (4):
- GRK2 (G protein-coupled receptor kinase 2): enables, EXP PMID:19715378; TAS; IEA; ISS
- GRK3 (G protein-coupled receptor kinase 3): enables, TAS; IEA; ISS
- GRK5 (G protein-coupled receptor kinase 5): enables, IMP PMID:20038610; TAS
- GRK6 (G protein-coupled receptor kinase 6): enables, IDA PMID:20038610; IMP PMID:20038610; TAS

Identifier: GO:0047696
Parent terms: is a protein kinase activity
